Transcription factor: TSHZ1 (teashirt zinc finger homeobox 1)
Species: Homo sapiens
Database: TFLink, small- and large-scale evidence

Targets (193):
ABCB4, ACAP3, AFF1, AJUBA, ALDH1A2, ALDOA, ALG11, ANO8, AP4M1, ARB2A, ARHGEF12, ASCC1, ATAD2, ATP7B, BACH1, BCAS3, BRINP2, BRPF1, BRWD1, CALN1, CAPZA2, CBFA2T2, CBX4, CCBE1, CCDC159,
CCDC192, CCN1, CCNI, CCT6B, CDC42EP4, CDC42SE1, CGA, CLASP2, CLIP1, CLPB, CLTC, CNOT6L, CREM, CRLF2, CTNNB1, DHRS3, DLEU1, DLK2, DNAJB6, DRG2, DZIP1L, EFCAB7, EFHC1, EGLN2, EIF2B3,
ELP3, EPHA3, ETV4, EXD2, GABARAP, GABPB2, GBA1, GLI3, GSTCD, GTF3C5, GTPBP3, GTPBP6, GZF1, H4C1, HES4, HEXA, HEXIM1, HIVEP3, HMGA2, HOXA5, HOXB3, HOXB9, HSPBAP1, IGF1R, IGF2BP3,
INTS12, ISG15, ITGA7, ITGB3BP, ITPRIP, JMJD4, JOSD1, KBTBD4, KCNB1, KCNK1, KDM1A, KDM4B, KIAA0319, KLHDC9, KRABD3, KRT75, LAMA4, LAMP1, LCN15, LCORL, LRFN3, LRRC41, LY6K, MAML3, MAPK4,
MCC, MCM7, MDM2, MEIS2, MOK, MSANTD3, MSRB2, MTF2, MVK, MYH9, NAA16, NCAM1, NCOR2, NDUFS3, NDUFS7, NFIB, NR2F1, NRP1, NXN, PAXBP1, PCID2, PIGL, PIM1, PIP5KL1, PKNOX1,
PKNOX2, PLD1, PLEKHM1, POLG, RAB11B, RANBP1, RANGRF, RBL1, REXO4, RFTN1, RNF139, RNF43, RPL37, RRAS2, S100A2, SACM1L, SH2D5, SIM1, SIX2, SKIDA1, SLC49A4, SLC6A6, SMAD1, SMARCD2, SMG5,
SMG7, SNAP47, SPAG9, SPPL3, ST6GALNAC2, STAT6, SUDS3, TAGLN2, TBC1D22A, TBL1X, TBPL1, TIPRL, TLCD3B, TLE1, TLE6, TLK2, TM7SF3, TMBIM6, TMEM101, TMEM114, TMEM121B, TMEM260, TMEM79, TOB2, TOP3B,
TRMT2A, TSHZ2, TTC1, UBC, UBR4, VANGL1, VIM, VWA8, WDR62, YJU2B, ZCCHC2, ZNF217, ZNF253, ZNF503, ZNF555, ZNF593, ZNF608, ZNF790
